Disease: spinal muscular atrophy with lower extremity predominant 2A
Species: Homo sapiens
Database: Alliance of Genome Resources disease annotations
Description: A spinal muscular atrophy with lower extremity predominance that is characterized by early childhood onset of muscle weakness and atrophy predominantly affecting the proximal and distal muscles of the lower extremity, although some patients may show upper extremity involvement and that has material basis in heterozygous mutation in the BICD2 gene on chromosome 9q22.
Identifier: DOID:0070349
Synonyms: GOWER'S MUSCULAR DYSTROPHY; SMALED2A; spinal muscular atrophy, lower extremity-predominant, 2A, AD; spinal muscular atrophy, lower extremity-predominant, 2A, autosomal dominant; spinal muscular atrophy, lower extremity-predominant, 2A, childhood onset, autosomal dominant; spinal muscular atrophy with lower extremity predominance 2A
Parent terms: is a spinal muscular atrophy with lower extremity predominant
Evidence codes: IAGP association of genotype and phenotype; IEA electronic annotation

Associated genes (2):
- BICD1 (BICD cargo adaptor 1): implicated via orthology, IEA based on BicD (Dme)
- BICD2 (BICD cargo adaptor 2): implicated, IAGP | implicated via orthology, IEA based on BicD (Dme)
